lower jaw incisor dental papilla
Mus musculus, Alliance of Genome Resources curated wild-type expression

Identifier: EMAPA:18294
Parent terms: is a lower jaw tooth dental papilla; is a incisor dental papilla; part of lower jaw incisor mesenchyme
Aspect: anatomical structure

Genes expressed here (54):
- Acp5 (acid phosphatase 5, tartrate resistant): (TS26, RNA in situ) PMID:10853965
- Aldh1a1 (aldehyde dehydrogenase family 1, subfamily A1): (TS24, RNA in situ) PMID:11744377
- Axin2 (axin 2): (TS26, RNA in situ) PMID:19806668; (TS24, RNA in situ) PMID:19806668
- Bcl11b (B cell leukemia/lymphoma 11B): (TS24, immunohistochemistry) PMID:22629441; (TS26, immunohistochemistry) PMID:22629441; 1 more
- Bmp4 (bone morphogenetic protein 4): (TS22, RNA in situ) PMID:22629441; (TS26, RNA in situ) PMID:22629441; 1 more
- Crabp1 (cellular retinoic acid binding protein I): (TS23, RNA in situ) PMID:1663469; (TS26, RNA in situ) PMID:1663469
- Dact1 (dishevelled-binding antagonist of beta-catenin 1): (TS24, RNA in situ) PMID:20170752
- Dkk1 (dickkopf WNT signaling pathway inhibitor 1): (TS24, RNA in situ) PMID:19806668; (TS26, RNA in situ) PMID:19806668
- Dkk2 (dickkopf WNT signaling pathway inhibitor 2): (TS26, RNA in situ) PMID:19806668; (TS24, RNA in situ) PMID:19806668
- Dkk3 (dickkopf WNT signaling pathway inhibitor 3): (TS26, RNA in situ) PMID:19806668; (TS24, RNA in situ) PMID:19806668
- Dlx2 (distal-less homeobox 2): (TS24, RNA in situ) PMID:39101661; (TS22, RNA in situ) PMID:39101661; 2 more
- Dlx5 (distal-less homeobox 5): (TS24, RNA in situ) PMID:39101661; (TS22, RNA in situ) PMID:39101661; 1 more
- Dlx6 (distal-less homeobox 6): (TS24, RNA in situ) PMID:11180832
- Dspp (dentin sialophosphoprotein): (TS27, RNA in situ) PMID:29155305
- Eif3i (eukaryotic translation initiation factor 3, subunit I): (TS28, immunohistochemistry) PMID:22260994
- Enpp2 (ectonucleotide pyrophosphatase/phosphodiesterase 2): (TS24, RNA in situ) PMID:10473125
- Fam20c (FAM20C, golgi associated secretory pathway kinase): (TS28, RNA in situ) PMID:20644212; (TS28, immunohistochemistry) PMID:20644212
- Fgf10 (fibroblast growth factor 10): (TS23, RNA in situ) PMID:39101661; (TS24, RNA in situ) PMID:22629441; 6 more
- Fgf3 (fibroblast growth factor 3): (TS26, RNA in situ) PMID:22629441; (TS24, RNA in situ) PMID:11880361; 3 more
- Gli1 (GLI-Kruppel family member GLI1): (TS26, RNA in situ) PMID:22629441; (TS24, RNA in situ) PMID:22629441
- Hand2 (heart and neural crest derivatives expressed 2): (TS23, RNA in situ) PMID:12397375; (TS27, RNA in situ) PMID:12397375; 2 more
- Hey1 (hairy/enhancer-of-split related with YRPW motif 1): (TS26, RNA in situ) PMID:29155305
- Hey2 (hairy/enhancer-of-split related with YRPW motif 2): (TS26, RNA in situ) PMID:29155305
- Ibsp (integrin binding sialoprotein): (TS25, RNA in situ) PMID:15261838; (TS23, RNA in situ) PMID:15261838; 1 more
- Inhba (inhibin beta-A): (TS24, RNA in situ) PMID:22629441; (TS22, RNA in situ) PMID:22629441; 1 more
- Itga4 (integrin alpha 4): (TS24, immunohistochemistry) PMID:8522070
- Lef1 (lymphoid enhancer binding factor 1): (TS24, RNA in situ) PMID:19806668; (TS26, RNA in situ) PMID:19806668
- Lrp4 (low density lipoprotein receptor-related protein 4): (TS24, RNA in situ) PMID:19806668; (TS26, RNA in situ) PMID:19806668
- Mir143 (microRNA 143): (TS27, RNA in situ) PMID:23430263
- Mir145a (microRNA 145a): (TS27, RNA in situ) PMID:23430263
- Msx1 (msh homeobox 1): (TS26, RNA in situ) PMID:1358591; (TS27, RNA in situ) PMID:12397375; 1 more
- Msx2 (msh homeobox 2): (TS24, RNA in situ) PMID:1358591; (TS26, RNA in situ) PMID:1358591
- Notch1 (notch 1): (TS26, RNA in situ) PMID:22629441; (TS24, RNA in situ) PMID:22629441
- Pcdhga12 (protocadherin gamma subfamily A, 12): (TS25, RNA in situ) PMID:11472853; (TS26, RNA in situ) PMID:11472853
- Prkar1a (protein kinase, cAMP dependent regulatory, type I, alpha): (TS22, RNA in situ) PMID:24755349
- Prrx2 (paired related homeobox 2): (TS23, RNA in situ) PMID:9403116; (TS24, RNA in situ) PMID:9403116
- Reln (reelin): (TS26, RNA in situ) PMID:11472853; (TS25, RNA in situ) PMID:11472853
- Sack1h (scaffolding CK1 anchoring protein H): (TS24, RNA in situ) PMID:19545854
- Satb2 (special AT-rich sequence binding protein 2): (TS27, immunohistochemistry) PMID:32873389
- Sdc1 (syndecan 1): (TS22, RNA in situ) PMID:32220631; (TS23, RNA in situ) PMID:32220631
- Slc26a2 (solute carrier family 26 (sulfate transporter), member 2): (TS26, RNA in situ) PMID:39508796
- Smoc2 (SPARC related modular calcium binding 2): (TS22, RNA in situ) PMID:22152679; (TS24, RNA in situ) PMID:22152679
- Spry4 (sprouty RTK signaling antagonist 4): (TS22, RNA in situ) PMID:22629441; (TS24, RNA in situ) PMID:22629441; 1 more
- Tcf7 (transcription factor 7, T cell specific): (TS24, RNA in situ) PMID:19806668; (TS26, RNA in situ) PMID:19806668
- Timp1 (tissue inhibitor of metalloproteinase 1): (TS25, RNA in situ) PMID:2120112
- Timp2 (tissue inhibitor of metalloproteinase 2): (TS22, RNA in situ) PMID:9108368
- Traf4 (TNF receptor associated factor 4): (TS23, RNA in situ) PMID:12711536
- Wnt10a (WNT family member 10A): (TS26, RNA in situ) PMID:19806668; (TS24, RNA in situ) PMID:19806668
- Wnt11 (WNT family member 11): (TS26, RNA in situ) PMID:19806668; (TS24, RNA in situ) PMID:19806668
- Wnt4 (WNT family member 4): (TS24, RNA in situ) PMID:19806668
- Wnt5a (WNT family member 5A): (TS24, RNA in situ) PMID:19806668; (TS26, RNA in situ) PMID:19806668
- Wnt5b (WNT family member 5B): (TS26, RNA in situ) PMID:19806668; (TS24, RNA in situ) PMID:19806668
- Wnt6 (WNT family member 6): (TS24, RNA in situ) PMID:19806668; (TS26, RNA in situ) PMID:19806668
- Xbp1 (X-box binding protein 1): (TS22, RNA in situ) PMID:7693055
